# Choroiditis

Organism: Homo sapiens
Source: Enrichr library Rare Diseases AutoRIF Gene Lists
Set type: genes associated with a disease
Resource: https://amp.pharm.mssm.edu/geneshot/

Genes (154):
ABO, ACE, AHR, ALK, AMN, ARC, ARMS2, AVIL, BAD, BCR, BDNF, BOLL, BORA, C2, C3, C4A, C5, CASP3, CCL11, CCL2, CCR7, CD19, CD1A, CD2, CD27,
CD28, CD34, CD4, CD68, CFH, CFP, CHIA, CIC, CNGB3, COIL, CPS1, CTNS, CXCL10, CXCL12, CXCL8, CXCL9, CXCR3, CXCR4, CYBB, DCN, DR1, ECD, EPCAM, ERAP1, ERAP2,
ERAS, ERG, FAS, FASLG, FES, FH, FOS, FOXP3, FRY, GAA, GALE, GAN, GAST, GCA, GDNF, GFAP, HLA-A, HLA-B, HLA-C, HLA-DRB1, HP, HPD, HRC, HTRA1, ICAM1,
ICAM2, IK, IL10, IL17C, IL1A, IL1B, IL21, IL2RA, IL6, ITCH, KIR2DL1, KIR2DL2, KIR2DS1, KIR2DS2, KIR3DL1, KIR3DS1, KLHL27, KY, LAT, LSS, LTA, LUM, MAG, MAL, MAPDA,
MARCO, MARS1, MBP, MCAM, MEFV, MIOS, MKI67, MOG, MSC, NAPB, NCF2, NGF, NOD2, NODAL, NTM, OAT, OLAH, P2RX7, PALM, PIP, PKD2, PKHD1, POLE, POLK, POMC,
POR, PSCA, PSD, PSG5, PTPRC, PVR, RAN, REN, RHO, RPE, SAG, SGCD, SGCG, SMS, SRF, SRI, STAR, STAT3, STH, TECPR2, TES, TG, TGFB1, TGFB2, TNF,
TST, UBC, VEGFA, VWF
